# GOBP_RESPONSE_TO_PROSTAGLANDIN_E

Organism: Homo sapiens
Source: MSigDB 2026.2.Hs, GO biological process

response to prostaglandin E

Members (22):
- AANAT (aralkylamine N-acetyltransferase)
- ADCY6 (adenylate cyclase 6)
- AKAP8 (A-kinase anchoring protein 8)
- CCL19 (C-C motif chemokine ligand 19)
- CCL21 (C-C motif chemokine ligand 21)
- CCR7 (C-C motif chemokine receptor 7)
- GNAI1 (G protein subunit alpha i1)
- GNAQ (G protein subunit alpha q)
- GNAS (GNAS complex locus)
- GNB1 (G protein subunit beta 1)
- GNG2 (G protein subunit gamma 2)
- GNRH1 (gonadotropin releasing hormone 1)
- IGFBP7 (insulin like growth factor binding protein 7)
- OXT (oxytocin/neurophysin I prepropeptide)
- PPP1R9B (protein phosphatase 1 regulatory subunit 9B)
- PTGER1 (prostaglandin E receptor 1)
- PTGER2 (prostaglandin E receptor 2)
- PTGER4 (prostaglandin E receptor 4)
- SCN11A (sodium voltage-gated channel alpha subunit 11)
- SFRP1 (secreted frizzled related protein 1)
- TGFBR3 (transforming growth factor beta receptor 3)
- TNFSF4 (TNF superfamily member 4)

Exact source: GO:0034695
